positive regulation by virus of viral protein levels in host cell
Homo sapiens, miEAA, miRPathDB GO Biological process mature

microRNAs (1):
hsa-miR-132-3p
